Myeloma_Munshi04_7genes
Homo sapiens, GeneSigDB

Table 2. Selected genes with potential importance in myeloma biology

Tissue: Multiple Myeloma
Study organism: Human
Platform: affy_HG-U95Av2
Source paper: PMID 12969976, Table21

Genes (4):
DAD1, RING1, RAN, RAD51
